PD181468
Homo sapiens, Probes & Drugs

Targets (4):
- CSNK2A1 (casein kinase 2 alpha 1): biochemical pActivity 5.4
- CSNK2A2 (casein kinase 2 alpha 2): biochemical pActivity 5.4
- CSNK2B (casein kinase 2 beta): biochemical pActivity 5.4
- KDR (kinase insert domain receptor): biochemical pActivity 4.77
